# PMC8190596-mmc2.xlsx-ETV6 mut-ETV6 Mut ETV6

Organism: Homo sapiens
Source: Enrichr library Rummagene transcription factors
Set type: gene sets mined from supplementary tables of open-access papers
Resource: https://rummagene.com/

Genes (992):
AAR2, ABAT, ABI3, ABR, ACAD8, ACAP2, ACE, ACOXL, ACRBP, ACSL5, ACSS1, ACTR1B, ADAM10, ADAMTS4, ADAP1, ADCY6, ADM, ADM2, AFF2, AGGF1, AGL, AGPAT4, AHNAK, AHRR, AIF1,
AK1, AK4, AK4P3, AKAP13, AKIRIN2, AKR1C1, AKR1C2, AKR1C3, AKR1C4, ALAS2, ALDH1A2, ALDOA, ALKBH3, ALOX5, ALPK3, ALS2CL, AMFR, AMOTL2, ANGPT1, ANGPT2, ANK1, ANKRD27, ANKRD31, ANKRD37, ANKRD49,
ANKRD50, ANKRD6, ANKRD9, ANO8, ANXA2, ANXA2P2, ANXA6, APBB2, APEX1, APOBEC3B, APOBEC3D, APOBEC3F, APOBEC3G, APOBEC3H, APOLD1, APTX, ARAP3, ARHGAP23, ARHGAP25, ARHGAP27, ARHGAP31, ARHGAP4, ARHGEF1, ARHGEF2, ARHGEF7,
ARL11, ARL4A, ARMC9, ARMCX1, ARMCX4, ARPC3, ARRB2, ASNS, ATF3, ATP13A3, ATP13A4, ATP1B2, ATP2B4, ATP2C1, ATP7B, ATP8A2, ATP8B4, ATP9A, ATXN7L1, AURKA, B4GALNT3, BAIAP2L2, BCKDK, BCL9L, BCOR,
BEX1, BEX2, BFSP1, BHLHE40, BID, BIN1, BLM, BNIP3, BNIP3L, BPGM, BPIFB4, BRIX1, BRSK1, C1S, C2, CA3, CABLES1, CACHD1, CACNA1F, CACNB3, CALCOCO1, CALHM6, CALML4, CAMK2A, CAMK2D,
CAMK2G, CAPN13, CASP4, CASP5, CATSPERB, CAVIN1, CBLL1, CBLL2, CCDC159, CCDC3, CCDC9B, CCL2, CCN2, CCNB1, CD14, CD244, CD40, CD74, CD81, CD86, CD96, CDC20, CDC7, CDCA5, CDK18,
CDR2L, CDYL2, CEACAM18, CEBPA, CELSR2, CENPN, CENPO, CENPP, CEP162, CEP20, CERK, CFAP36, CFAP92, CFH, CHAC2, CHADL, CHAMP1, CHCHD7, CILP2, CITED4, CLASP1, CLEC11A, CLEC12B, CLEC1B, CLEC4F,
CLEC7A, CLHC1, CLN5, CLU, CMKLR2, CMTM7, CNN2, CNOT6L, CNTNAP1, COL1A2, COL25A1, COL2A1, COL4A1, COL4A2, COL5A1, COL6A1, COL6A3, COL6A5, CPA3, CPNE2, CPNE3, CPNE4, CPOX, CPQ, CRACR2B,
CREB5, CREM, CRTAP, CRTC3, CRYL1, CSF1R, CSF2RB, CSF3R, CSPG4, CTNNB1, CTSZ, CTTNBP2, CUEDC1, CUL7, CXCL1, CXCL16, CXCL2, CXCL3, CXCL5, CXCL6, CYFIP1, CYTH4, CYTIP, CYYR1, DAPK2,
DARS1, DBN1, DCHS1, DCUN1D4, DDIT3, DDIT4, DDX39A, DELE1, DENND6B, DGAT1, DGKG, DGKZ, DISP1, DNAAF19, DNAAF5, DNAJB6, DNASE1, DNM2, DOK4, DOK5, DOLPP1, DPP8, DPYSL2, DTNA, DUSP10,
DUSP26, DUSP3, DUSP7, DYNLT3, DYNLT5, E2F7, EEF2KMT, EFHC2, EFNA1, EFS, EGFL7, EGFR, EGLN1, EGLN3, EHBP1L1, ELAPOR1, ELK3, ELMO1, ELOVL7, EMILIN2, ENG, ENGASE, ENKUR, ENO1, ENO2,
EOGT, EPB41L2, EPB41L3, EPB42, EPHA5, EPN1, EPPK1, ERO1A, ESYT2, ETF1, ETFA, ETS1, EVA1C, EVI5L, EVL, EXOC3L1, EXOC3L2, EXOC6B, EXOSC8, F13A1, F8, FABP6, FAM107B, FAM110B, FAM13A,
FAM13B, FAM171A1, FAM50B, FAM86B1, FAM86B2, FAR1, FARP2, FAS, FASTKD5, FBXO42, FBXW7, FCGRT, FCHSD2, FECH, FER1L6, FES, FGD5, FGF11, FHL3, FHOD3, FILIP1L, FKBP1A, FKBP1C, FKBP9, FLCN,
FLRT2, FLT1, FLT4, FMNL1, FNDC11, FNDC4, FNIP2, FOXP2, FRMD4A, FUT8, G2E3, GABPB2, GABRE, GADD45B, GADD45G, GALNT12, GAPDH, GATA2, GATA4, GDF2, GFAP, GGTA1, GIMAP6, GIMAP8, GINM1,
GIPR, GJC1, GLCCI1, GLUD1, GLUD2, GMNN, GNA15, GNAI2, GNAZ, GNB2, GNB5, GNG7, GP5, GPI, GPR35, GPSM3, GPX3, GRHL1, GRIK3, GRIK5, GRIN2A, GRK2, GRN, GSN, GUCY1A2,
GYPA, GYPB, GYPE, H1-10, HBA1, HBA2, HBE1, HBEGF, HBZ, HCCS, HCK, HCN1, HDAC9, HDC, HEATR1, HECTD1, HEMGN, HERC2, HEXIM2, HIGD1A, HILPDA, HJURP, HJV, HK2, HLA-DRB1,
HLA-DRB3, HLA-DRB4, HLA-DRB5, HMBOX1, HMBS, HNF4A, HS6ST1, HSBP1L1, HSDL1, HSPE1, HYAL2, IFI27, IFI27L1, IFI27L2, IFNB1, IFT22, IFT38, IGBP1, IGBP1C, IGFBP2, IGFBP4, IL11RA, IL16, IL1RN, IL21R,
IL2RB, IL33R, IL4R, INKA2, INPP4B, INPP5F, INSR, IQCE, IRF1, IRF2BP2, ITGA2, ITGA4, ITGA5, ITGB2, ITM2B, ITSN1, JAG2, JAML, JSRP1, JUP, KANK2, KBTBD8, KCNAB2, KCNAB3, KCNC2,
KCNQ4, KCNS3, KDM3A, KDM4B, KDM4C, KEL, KIAA1217, KIF21B, KIF5A, KIF7, KIFC3, KIRREL1, KLF6, KLHDC8A, KLHDC8B, KRT18, KRT8, LAIR1, LAIR2, LAMC1, LARGE1, LARP6, LDHA, LEFTY1, LEP,
LGALS8, LGI4, LIMA1, LIPE, LIPH, LLPH, LNP1, LNX1, LOX, LOXHD1, LOXL3, LPGAT1, LRIG1, LRP5, LRRC39, LRRC4, LRRFIP1, LRRN2, LRRN4, LSM4, LTBP2, LYVE1, LZTS2, MAMLD1, MAP10,
MAP1S, MAP2K1, MAP3K11, MAP3K3, MAP4K2, MAPDA, MAPK12, MAPRE2, MCM10, MCM5, ME2, MEFV, MEI1, MEIS1, MEIS2, MEST, METTL16, METTL22, METTL24, MFSD6, MGA, MIF, MLLT11, MLLT6, MMP11,
MMP14, MMP15, MNMIP1, MNS1, MPEG1, MPO, MPP7, MRO, MRPL37, MRPS9, MS4A3, MTF1, MTFR1L, MYBPHL, MYCN, MYCT1, MYL9, MYO1C, MYO3B, MYO7A, NARF, NCF2, NCF4, NCKAP1L, NCKIPSD,
NCOA4, NCS1, NDC80, NDRG1, NDRG2, NDUFA6, NEDD9, NEK11, NELFCD, NFATC2, NFATC4, NFIB, NGEF, NHSL1, NHSL2, NHSL3, NID2, NIFK, NINJ2, NIPA2, NIT2, NLGN1, NMNAT1, NOC3L, NOD1,
NOS1AP, NOTCH1, NPC2, NPNT, NPR3, NR2F2, NR4A1, NR5A2, NRIP3, NRP1, NSMCE3, NSMF, NTAN1, NUDT22, NUP88, NYNRIN, OBSL1, ODC1, OLFML2A, OLFML2B, OLFML3, OPHN1, ORAI1, ORAI3, OSBP2,
P4HA1, PAGR1, PAQR7, PARVB, PARVG, PAWR, PBX1, PCDH12, PCDH17, PDE2A, PDE3B, PDE4D, PDGFRA, PDK3, PEA15, PFAS, PFKL, PGLYRP4, PGM1, PGM2L1, PHEX, PHLDB1, PHTF2, PIK3CG, PIK3R3,
PIKFYVE, PIM1, PISD, PITHD1, PKHD1L1, PLCB3, PLCB4, PLCL2, PLEKHA7, PLEKHG1, PLK2, PLK3, PLS3, PMAIP1, PNRC1, PODXL, POLE, POMGNT2, POU5F2, PPFIA4, PPL, PPM1F, PPP1R18, PPP1R37, PPP2R3A,
PPP2R5A, PRDM5, PRG2, PRG3, PRKAA1, PRKCH, PRNP, PROCA1, PROKR1, PROS1, PRRT2, PRSS23, PRSS27, PRSS36, PSD3, PSMB7, PSRC1, PSTPIP2, PTCH1, PTGER3, PTGER4, PTGFRN, PTGR3, PTPN14, PTPRB,
PTPRE, PTPRN2, PXDC1, QSOX2, RAB11FIP3, RAB11FIP5, RAB38, RAB3B, RAB3C, RACGAP1, RAI14, RALGAPA2, RAMAC, RAMACL, RANBP1, RAP1A, RAP1GAP, RARG, RASGEF1B, RASGRP4, RASL11A, RASSF4, RASSF5, RBM4, RBMS3,
RBPMS2, RCAN3, RECK, REEP1, RELT, RENBP, REXO2, RFX2, RGCC, RGS10, RHBDL3, RHCE, RHD, RIMKLA, RIMOC1, RINL, RIPOR1, RLF, RMC1, RNASEH2A, RNASET2, RNF157, RNF34, RNPEP, RO60,
ROBO1, RPS6KA3, RPS6KC1, RRAGC, RRM2, RRM2B, RSPH1, RTL8A, RTL8B, RTL8C, RTTN, RYR1, SAAL1, SACS, SAMD14, SASH1, SCAMP5, SCARF1, SCRN2, SDC4, SDCCAG8, SDHC, SEC14L5, SEC16B, SELL,
SEMA3G, SEMA4D, SEMA6A, SEPHS1, SEPTIN4, SEPTIN7, SEPTIN9, SERPINB6, SETD6, SETMAR, SFRP1, SH2D3C, SH3BP2, SH3BP4, SH3GL3, SH3PXD2A, SH3RF3, SH3TC2, SHANK1, SHANK2, SHE, SIAE, SIDT1, SIGLEC10, SIGLEC11,
SIGLEC14, SIGLEC16, SIGLEC5, SIPA1, SIRAL2, SIRPA, SKA1, SLAMF6, SLC10A3, SLC11A1, SLC16A3, SLC16A5, SLC18A3, SLC25A4, SLC26A11, SLC27A3, SLC29A3, SLC30A1, SLC30A2, SLC34A2, SLC35B4, SLC35D3, SLC37A3, SLC38A6, SLC3A2,
SLC44A1, SLC4A1, SLC5A6, SLC6A1, SLC7A11, SLC8A3, SLC9A1, SLCO2A1, SLCO2B1, SLFN11, SLFN13, SLIRP, SLITRK4, SMAD6, SMIM10, SMIM10L2A, SMIM10L2B, SMYD3, SNPH, SNRK, SNRNP27, SORT1, SOS1, SOX11, SOX12,
SP6, SPATC1, SPIRE1, SPNS2, SPRY1, SPTA1, SPTBN1, SRC, SRL, SRXN1, ST6GALNAC6, STAB1, STAC3, STAM2, STK11, STK26, STK36, STK39, STRA6, STX1B, STXBP5L, SUCLA2, SUFU, SULF2, SUPT4H1,
SUPV3L1, SVIP, SWAP70, SYNE1, SYNGR2, SYT5, TANC1, TANC2, TANK, TBC1D8B, TBC1D9, TBX18, TBX4, TCAF1, TCEANC, TCIRG1, TDRP, TECPR2, TEK, TENT5B, TEP1, TESC, TESPA1, TEX264, TFPI2,
TGFBI, TGFBR2, TGM5, TIMM8B, TIMP2, TLNRD1, TLR2, TMEM109, TMEM131, TMEM140, TMEM150C, TMEM158, TMEM198, TMEM203, TMEM273, TMEM63B, TMEM94, TNFAIP2, TNFAIP3, TNFRSF1B, TNFSF13, TNIP2, TNK2, TNNC2, TNNI3,
TNS1, TNS2, TOR4A, TPSAB1, TPSB2, TRAF4, TRAPPC4, TREML1, TRHDE, TRIM67, TRIM8, TRMO, TRMT44, TRMT5, TRPS1, TSHZ1, TSNAX, TSPAN18, TSPAN2, TSPAN7, TTC39C, TTC7A, TTLL7, TUBAL3, TUBB6,
TULP4, TXNRD1, TXNRD3, UEVLD, UNC13A, UNC45B, UPB1, URB1, URB2, USP2, USP49, USPL1, UTP14A, UTP14C, VAMP5, VAT1, VEGFA, VGLL4, VIM, VLDLR, VMP1, VNN1, VPS29, VPS54, VWA1,
WAS, WDFY3, WDR4, WDR54, WDR62, WFDC1, WFIKKN2, WNK1, WNT5A, WWC2, YES1, YPEL4, YWHAQ, ZBTB24, ZG16B, ZGLP1, ZKSCAN5, ZMIZ1, ZNF117, ZNF124, ZNF136, ZNF221, ZNF284, ZNF292, ZNF395,
ZNF467, ZNF469, ZNF490, ZNF595, ZNF618, ZNF622, ZNF670, ZNF708, ZNF710, ZNF716, ZNF718, ZNF726, ZNF728, ZNF732, ZNF90, ZWINT, ZZEF1

Study: PMC8190596
